Organism: Mus musculus
Source: miEAA, GO Annotations indirect mature

microRNAs (35):
- mmu-miR-1199-5p
- mmu-miR-1187
- mmu-miR-466a-5p
- mmu-miR-129-5p
- mmu-miR-5113
- mmu-miR-297b-3p
- mmu-miR-3572-3p
- mmu-miR-466d-5p
- mmu-miR-451a
- mmu-miR-466e-3p
- mmu-miR-3058-5p
- mmu-miR-546
- mmu-miR-329-3p
- mmu-miR-466e-5p
- mmu-miR-1198-5p
- mmu-miR-298-5p
- mmu-miR-466d-3p
- mmu-miR-34b-5p
- mmu-miR-466o-3p
- mmu-miR-466m-3p
- mmu-miR-669f-3p
- mmu-miR-1b-5p
- mmu-miR-466f-3p
- mmu-miR-466i-5p
- mmu-miR-467g
- mmu-miR-511-3p
- mmu-miR-362-3p
- mmu-miR-466k
- mmu-miR-466p-5p
- mmu-miR-709
- mmu-miR-466l-5p
- mmu-miR-466a-3p
- mmu-miR-466i-3p
- mmu-miR-467f
- mmu-miR-466g

microRNA set: RIG-I signaling pathway (GO:0039529)
